Signature: Ovarian_Bonome08_572genes
Species: Homo sapiens
Database: GeneSigDB
Description: Table S3 572 survival-associated probe sets identified by Cox regression analysis (P < 0.01; false discovery rate  0.38)
Tissue: Ovarian
Study organism: Human
Platform: affy_U133A
Source paper: PMID 18593951, TableS31

Genes (522):
AAAS, ABCA1, ABCA8, ABCG2, AC009237.1, AC010859.1, AC012379.1, AC040173.1, AC092653.5, ACO1, ACOT7, ACSL3, ADAM15, ADAM8, ADAMTS7, ADAMTS8, ADAMTSL3, ADCY9, ADGRF5, ADO, ADRA1A, AGTR1, AKAP10, AKAP7, AL162407.1,
ALOX5, AMH, AMIGO2, ANAPC13, ANKRA2, ANXA6, AP1G2, AP1M2, APC, APEX2, ARB2A, ARHGAP35, ARHGAP6, ARHGEF1, ARHGEF10, ARHGEF2, ARMC6, ARMC8, ASAH1, ASB6, ASPSCR1, ATP6V1C1, ATP8B4, ATXN2L, AVPR2,
AZI2, BAIAP2, BAMBI, BCAT2, BICD1, BNIP3L, BOP1, BST1, BTF3, BYSL, C7, CALCOCO2, CAMK2A, CAMK2N1, CAV1, CAV2, CAVIN1, CBX6, CC2D1A, CCDC106, CCDC22, CCDC40, CCDC69, CCNH, CCSER2,
CD164, CD302, CDC40, CDC42EP4, CDH13, CDHR5, CDK11A, CDK14, CDK16, CDK18, CDK19, CDK2, CDK3, CDK5RAP2, CDKN2D, CDR2, CDYL, CERK, CGREF1, CHAF1A, CHST8, CILP, CLCF1, CLN6, CNGB1,
COL13A1, COL15A1, COL21A1, COLGALT1, COPS8, COX5A, CR1, CREB3L2, CREBBP, CRTAP, CRTC3, CSF1, CSGALNACT2, CYRIA, DAG1, DBNDD1, DCAF11, DCAF15, DCHS1, DCN, DDX11, DDX52, DEDD, DEF6, DENND4A,
DHX29, DHX9, DIMT1, DKC1, DKK2, DLAT, DLG3, DNAAF4, DNAJB4, DNAJB9, DNASE1L2, DNASE2, DPYSL4, DST, DTNB, DUS1L, DUSP7, ECE1, ECM2, EDEM3, EDNRA, EFEMP1, EHMT2, EIF2AK3, ELL,
ENPP2, EOGT, EPB41L3, EPN1, EPS8, ERLIN2, ESPL1, ESRRA, EXOC7, F2R, F8, FAAP100, FARSA, FAT4, FBXL5, FBXO38, FCHO1, FEZ1, FGF8, FILIP1L, FKBP14, FKBP8, FNDC3A, FOXC2, FOXE1,
FOXO3, FRMD4A, FUBP3, FUT4, FZR1, G3BP2, GALK1, GAS2L1, GATM, GCDH, GIPC2, GLS, GMIP, GNAI1, GNE, GOSR2, GPR39, GPR68, GPRASP1, GRK6, GRM4, GSTM5, GTF3C2, GULP1, H2BC10,
H2BC3, H2BC6, H2BC7, H2BC9, HAUS5, HAUS7, HDAC4, HDHD3, HEPH, HERC1, HHLA2, HMGA1, HMGB3, HMGCR, HMX1, HNRNPA1, HNRNPH1, HNRNPU, HOMER3, HOOK2, HOXD3, IBTK, ICMT, IFNAR2, IGF2,
IGFBP3, IGFBP4, IGFBP5, IKBKB, IKBKE, IL18BP, IL6ST, ILRUN, IPO4, IQCE, IRAK3, IRS1, ITGB4, ITM2A, ITM2B, JAM2, JAM3, JRKL, KAT2B, KCNAB1, KCNC2, KCNK12, KCNQ1, KDELR3, KDR,
KL, KLK5, KRI1, KRT10, KRT13, KRT8P11, LAD1, LARP6, LEFTY2, LEPR, LGALS1, LIMCH1, LMOD1, LPAR1, LPAR2, LRFN4, LRRC8E, LRRFIP2, MAN2A1, MAOA, MAOB, MAP2K3, MAP3K5, MAP4K2, MAPK8IP1,
MAPK8IP3, MAPKAPK3, MAST3, MATK, MAU2, MECP2, MEF2C, MEOX2, MERTK, METTL3, MICB, MINDY2, MIR492, MIR939, MMUT, MORC3, MRPS27, MTAP, MTARC2, MYBL2, MYH14, MYO9B, MYOF, MYRF, NADK,
NBEAL2, NBL1, NBR2, NDN, NEUROG3, NID1, NKX2-8, NMT2, NR2F1, NR2F2, NT5E, NTRK1, NUP62, OBSL1, ODF2, OGFR, OTUB1, OXLD1, PACSIN3, PAM, PAOX, PAPSS2, PATJ, PAX8, PBX2,
PCDH17, PCDHA10, PCGF3, PDCD5, PDCD6, PDE1A, PDE4A, PDE8A, PDGFD, PDGFRA, PDS5B, PDSS2, PDZRN3, PEX3, PHACTR2, PHF14, PIK3R1, PIK3R2, PITX3, PJA2, PKP3, PLPP3, PNISR, POLD1, POLR2M,
PPAN, PPP3CA, PPP3CB, PRKACA, PRKAR1A, PRKD3, PRSS1, PSD3, PSD4, PTGER3, PTPRD, PTPRN2, PTPRS, RAB2A, RAB6A, RAD17, RAD54L, RAI14, RANBP2, RANBP3, RAP2A, RAPGEF1, RARB, RARG, RARRES1,
RARRES2, RASA1, RB1, RB1CC1, RCC1, RECK, REEP5, REV3L, REXO4, RHOBTB3, RHOT1, RNASE4, RNASEH2B, RND1, RP11-706O15.7, RP11-731F5.1, RP3-522P13.2, RPAP2, RPS6KA2, RRP1, RUNX1T1, SACK1E, SAPCD1, SBF1, SCAMP1,
SCAPER, SDC2, SEC23IP, SEC63, SELENOP, SEMA3C, SEMA3F, SEPTIN7, SERPINB7, SESN1, SETD2, SFI1, SH2D3A, SIPA1, SIRT1, SIRT7, SIX1, SKIC3, SLC12A4, SLC24A3, SLC25A10, SLC30A5, SLC35C1, SLC47A1, SLC7A1,
SMAGP, SMARCA2, SMPDL3B, SNAI2, SNCAIP, SNX2, SNX3, SOCS2, SOCS3, SPARCL1, SPART, SPATA7, SPDEF, SPI1, SPOCK1, SPOP, SPRED2, SRRT, SRSF11, SS18, SSX2IP, ST13, STAT2, STAT5B, STK39,
STK4, STOM, STXBP2, SUGP1, SUGP2, SYK, SYNE1, TADA2A, TAX1BP1, TCF15, TELO2, TFAM, TFPI, TGFB1I1, THAP10, THSD7A, TIAM1, TICAM1, TLE3, TLE4, TM2D1, TMED7, TMEM168, TMEM223, TMEM47,
TNFRSF25, TNKS, TNNI2, TNPO1, TNPO2, TRAF3, TRMT1, TRMT2A, TRMT61A, TRPC1, TSPAN7, TWF2, TWNK, TYMP, U2AF2, UBE2B, UBL3, UPF1, USP32, VAC14, VAV1, VAV2, VCX2, VPREB1, VPS13C,
WAS, WBP4, WDR77, WFS1, WIZ, WNT5A, YIPF2, YIPF6, YTHDC2, ZBTB16, ZCCHC24, ZEB1, ZER1, ZFPL1, ZFYVE16, ZIM2, ZNF16, ZNF235, ZNF444, ZNF518A, ZNF696, ZNF839
